Organism: Homo sapiens
Source: Gene Ontology annotations
Aspect: biological process
Evidence codes: IEA electronic annotation

Genes annotated directly (1):
- AP4B1 (adaptor related protein complex 4 subunit beta 1): involved in, IEA

GO term: protein localization to somatodendritic compartment
A process in which a protein is transported to or maintained in a location within the somatodendritic compartment.
Identifier: GO:0061938
Synonyms: somatodendritic protein localization
Parent terms: is a intracellular protein localization
